VI, right, lateral hemisphere
Homo sapiens, Harmonizome dataset Allen Brain Atlas Adult Human Brain Tissue Gene Expression Profiles

Set type: tissue
Association: gene-tissue associations by differential expression of gene across tissues
Measurement: gene expression by microarray

High expression (1639):
NFKBID, MAD2L2, TRIM72, PGM5-AS1, RASSF7, PKN3, SNAPC2, NAB2, CCDC116, SKOR1, RHOT2, CRHR1, TSC2, TPCN2, DMPK, MAST1, CCDC142, TRIM28, TSPAN17, NUP210, SNRNP35, BACH2, COQ8A, ZNF653, TPRA1,
PTOV1, TMEM259, PCIF1, RBM38, OBSL1, UBR4, UCKL1, FCSK, JRK, SLC7A5P2, SYNGR4, EML3, NAA60, GYS1, EPHB3, MCM2, ZGLP1, NTMT2, MAN2C1, ROR1, FAAP100, SSTR5, CAD, MAMDC4, POM121L1P,
TEPSIN, PCK2, SLC22A31, CCDC22, OMP, KIAA1614, TELO2, MICU1, CXXC1, LOC171391, NME6, SHMT2, ATG2A, UBE2I, ACAP3, ATAD3B, GRAMD1A, WDR18, MZF1, SDF4, RNF31, OR2V2, CHD8, ZNF282, PRSS22,
CAMSAP3, ACD, STX5, ELAVL3, SH2B2, H3C15, LGALS3, QSOX2, CDH23, BRICD5, SLC2A8, KRABD3, FAAH2, DND1P1, MGRN1, CIC, EDC3, CEL, TMEM161A, ZNF784, INTS11, EPS8L2, GRM4, HOMER3, CA1,
LINC00312, HDAC10, SEMA6C, IQSEC3, GAK, CDC34, CCNP, SPINK6, SCNN1D, PPAN-P2RY11, ABCB9, CHTF18, MIGA2, FASN, ABCC10, PDE9A, CCNF, SLC38A10, DEDD2, CROCC, KLC2, RYR1, TRIR, NFX1, RARS2,
HDHD5, MORN1, DSCR10, SECTM1, SGF29, CLSTN3, CAPN10, RBM10, SLC1A6, SLC37A1, RGS11, BRAT1, CES2, UBA1, LZTR1, SPACA6, CHST12, ZNF335, TSEN54, CATSPERQ, SDHAP1, UNK, NPFF, ZNF574, GAL3ST3,
NBEAL2, FPGS, GRIN2C, E4F1, PPP2R5B, DGAT1, TARBP2, URGCP, SHARPIN, PMS2P9, STK11IP, GJA5, ALDOC, REEP2, MOGS, PPP1R35, CYB561D1, SETD1A, SLC75A1, USH1G, KMT5C, ZFTRAF1, CRTC2, COQ8B, FBXO17,
NPDC1, CIAO3, TOR2A, CARMIL3, CCDC88B, KLK8, ZNF232, PVRIG, ASPSCR1, CARD17P, INAFM1, TMCO2, PYGB, SMPD1, SCAP, TTTY10, PIGZ, MVD, DCAF15, FBXL6, LOC391322, NFRKB, STK11, ACP7, PKD1,
TMEM63C, EIF3LP3, FASTK, CPSF4, SCMH1, GPAT4, MC1R, CEP76, PCOLCE, EEF2, WDR90, PHRF1, ATP2A3, PRSS27, SPNS1, TONSL, THAP7, HR, PLCH2, METTL17, METRNL, P3H3, IPO9, CDK2AP2, TAF6L,
TNK1, RCOR2, CLPP, EEF1A2, FGFRL1, CTRL, FOSL1, MGAT4B, PRPF8, TNRC18, VTN, RBCK1, TGFBRAP1, COG4, MED25, RNF40, RECQL4, B4GALNT2, SLC35E4, MEN1, DVL3, ATF6B, INO80E, CEP131, BCL9L,
LOC100130093, BNIPL, C11orf68, CBLN3, EEF1G, DHX29, FGF17, UNC45A, MAGIX, ZNF414, ABCG4, NCAPH2, PIAS4, WHR1, DLK2, ZNF337, BANP, ATRIP, DND1P2, KCTD14, MAPK7, GTPBP2, ZNF491, LMBR1L, TIGD3,
FLJ42627, KMT2B, RGL2, SPTBN4, RAD54L2, NUBP2, KLHL18, MRPS34, ATPAF2, PARL, TRAF2, ACTL6B, OSGEP, ADRM1, C1orf35, ZNF177, RRAD, CRTC1, DOT1L, SSH3, VWA5B2, ANKLE1, BICD1, SLC39A1, DISP2,
SLC45A1, NKIRAS2, PHKA2, BDH1, ZNF347, LOC100130285, RACK1, AKT1, KCNJ11, DTX1, NR2C2AP, RPL13AP5, SLC16A13, DUSP5, ZNF552, PNPLA2, NPEPL1, TMUB2, CPSF1, RPL8, TEX10, CYP2C18, DNMT1, ZNF408, SELENOO,
ACAP1, GGA1, NUP85, SAC3D1, ZNF821, BRD9, ATG9A, ZNF627, EEF1DP3, PABPN1L, PLEKHH3, COLGALT1, NR2F6, GFRA3, TRABD2B, PTPN23, GPS1, HNRNPUL1, CDH15, NUDT16L1, LOC730183, AQP7, CCL27, SULT1A1, LRRC75B,
GCN1, GRM6, UCK1, ERVW-1, ZNF544, GPR35, PKD1P1, CA9, PIGQ, MICAL1, CPT1B, APC2, TTC31, LIN37, CACNA1A, TLCD3A, SURF2, KASH5, SYNGR1, SH2B1, MST1R, GLYCTK, TNFRSF6B, FXR2, HNF4A,
PDK2, KCNK3, BBC3, RNPEPL1, SULT1A4, WRNIP1, THAP11, TUBGCP6, COL11A2, H2AC25, AKT2, CLK2P1, PREB, WASH2P, KCTD5, GNB3, PPT2, CCDC28B, LRFN4, CC2D1A, RNPEP, EIF3G, HYI, KLHL22, RPRD1B,
TPRN, NUP62, SCRN2, TIMP1, RPL13AP6, EGR4, ABHD17AP3, XAB2, NOC2L, FIZ1, LOC346329, DGCR5, RASSF1, DTX3, PRMT1, RHBG, CLUH, ZNF559, NOD1, ITPKC, EMD, GPSM1, MTA1, GCDH, ST6GALNAC4,
KPTN, IGLL1, ZFTA, PANK4, SPPL2B, CD70, PDRG1, CNOT3, SPG7, MED18, NPIPB5, FCRL6, APOBR, TOE1, EZH2, SMTN, AQP3, ATAD3A, MROH1, TAB1, MOSPD3, CCDC106, SMDT1, CYP2D6, AP2A2,
HSD3B7, SPTB, DHX30, PPOX, DAB1, PPARGC1B, BTBD17, PTGES2, SDR39U1, IL11RA, ZNF454, TAF1C, PARP6, COMMD5, TRIM74, ATP1A1, H2AC4, C10orf95, THOP1, POLD2, CLCN7, CAPN1, DXO, PGM5, CXXC5,
CTSE, ACTR5, SLC25A34, MARCHF9, RDH13, THOC5, NSUN5P2, JMJD7-PLA2G4B, EDC4, ADCK5, ZSWIM3, GALNT9, ZNF136, TOR1B, FTSJ1, ZFAS1, NPIPB8, CCDC57, SULT1A2, SPSB3, PUSL1, CRIP3, TAFAZZIN, PKN1, BMP1,
ARHGEF33, ELP6, METTL22, LRFN1, LRWD1, PLK1, RNASEH2A, MBD3, CYP2A13, GTF3C1, CCT3, DBP, GNL1, TAPBP, TSC1, DRD4, ABCB8, ZNF446, ANKRD13D, GRK5, TYK2, SPTBN2, SARM1, PCBP4, MAP3K3,
ST7, MLXIP, HGS, PLD2, RABL6, RADIL, SLC52A2, SYCP1, PIAS3, MAF1, DAB2IP, LRSAM1, HOGA1, GTF2H4, EMC9, DHDDS, NAA40, FBXW4P1, VARS2, ABLIM3, USP20, PARD6A, PSPN, LMF2, ABL2,
CSNK1E, TOP3A, SEPTIN12, RPUSD3, PILRA, RPS6KA1, SUPT6H, TMEM222, THAP3, CUL7, MMP24, RPL10P1, ZNF581, SLC43A1, AP5Z1, CDK5RAP3, AP3B2, PRECSIT, NOP53, ARAP3, HID1, ATP1A4, ACAD9, LOC442572, MAP3K14,
MCF2L, BAHCC1, JAGN1, KDM4B, GPRC5C, HINFP, STRC, ARMC7, SNHG1, POLDIP3, PRR12, LOC100288315, BRF1, INSM1, RAI2, UNCX, WDCP, PHC2, DOK7, ORM1, RMP64, FBL, SLC37A4, DCXR, TMED9,
CHAD, EHMT2, ITGA2B, FLNA, LINC00619, ITFG2, SHMT1, BCORL1, IGLL3P, ACADVL, ASGR1, G6PD, BRME1, CIZ1, B3GNT3, DUS3L, IKBKG, XKR8, SSU72, COQ6, PLCXD1, ZSWIM9, ORM2, CCHCR1, SIRT7,
ZBTB48, SNRNP70, VPS16, PRCD, RPH3AL, SNAPC4, PYDC1, PPP1R3F, CRY2, LNX2, WDR83, SPATA7, MXD4, SYTL1, GDPD5, PRPF31, ANKRD13B, CST6, PEX6, CLDN9, CCNJL, OBSCN, WDR25, REPIN1, NFKBIL1,
SSNA1, CLN3, RETREG3, ABHD17A, SPDYE1, FREM1, SRPK3, IDUA, ZNF768, KRTAP5-3, SHF, KLHL26, XKR7, CHST2, SLC29A2, IFFO1, APBB3, CHKB, CLUHP3, GATAD2B, HAUS5, PRKRIP1, HEXD, AMIGO1, ST3GAL2,
KRTAP4-5, PYCARD, FBXO44, NCOA1, ZNF500, KRTAP5-11, EXOSC10, GNB2, KLC4, LY6G5B, MED26, NRG2, MYO1C, SLC26A10P, DELE1, TMEM145, FAM131C, TRIM3, DNASE1L2, KRTAP10-1, LOC642661, KIAA0087, SOX15, OPN1LW, ARID3A,
RPUSD4, COL6A1, CCDC120, TUBGCP2, SDHAF1, ING4, POLD1, KIFC2, ZNF524, TSSC4, CDK5RAP1, RPS6KA4, C16orf86, SPDYE3, SZT2, MTG2, CICP26, RPL7A, AMH, MAGEC1, MCM5, MEG3, ZNF576, NUP214, INTS15,
SUGP1, AAMP, DCAF10, ARFGAP1, PRG3, GATD1, BCAR1, LOC407835, NTF3, TIGD5, PDCD11, MAB21L1, CFP, MVB12A, CNNM3, RPS6KL1, ANAPC2, C20orf204, PPIEL, VRK3, CLCN2, TRIM46, LINC00926, PRR35, LAT,
WDR6, CCDC154, ALKBH4, P2RY11, C11orf21, APBB1, NSUN5P1, SNRPE, ANKH, LINC01000, PRRC2A, ZKSCAN5, GPT, EN2, KDM4D, ALS2CL, LOC100287525, CARD16, EIF3L, CDON, LGALS13, UBE2L6, SLC35G4, HYLS1, RPS2,
NINL, NSUN5, NRDE2, U2AF2, RNF170, SRCIN1, TMEM229B, TYSND1, RPS11, GRK2, MAVS, ZNF526, PELP1, DEPDC5, PLEKHG2, KCNK4, AIP, KRT24, YPEL3, CBFA2T3, NOP2, DNLZ, PTCH1, MTSS1, LCAT,
PRKCZ, ZNF793, MUS81, GDPD3, SNORA70, KCTD2, PPP4C, TUBB4A, DHPS, CHRNA10, RASGEF1C, CYC1, AP5B1, MACROH2A1, ZNF777, LINC01530, EOMES, GGT7, ZBTB22, ABCF1, DIPK1B, PORCN, MYL7, DCTN2, TRNAU1AP,
POLL, GON4L, MBD6, TBC1D3P5, GOLT1A, DCAF1, SCRIB, CCS, PRR11, DNAJC7, USP22, D2HGDH, NPIPB4, BAK1, CSNK1G2, LOX, SIRAL2, POPDC2, NTMT1, RAE1, BGLAP, GPR162, MRI1, STUB1, KCND3,
LRRC45, GEMIN7, SUV39H1, C19orf48P, NRBP1, MGAT1, CERS5, TOP3B, ARRDC1, RPP21, NT5C1A, GNG13, AFG3L1P, H3C11, DDX11L5, WRAP73, CHAMP1, STAG3L1, PANX2, RTL10, LAMA5, ACTL9, ST20-AS1, RBFOX2, PDIA2,
ERAL1, PMF1, ATG4D, RXRB, PHYHIP, CATSPERG, REC8, IFNLR1, FANCG, CSNK2B, KLHL17, DPM3, OGFOD2, BCL2L1, CTU1, RASIP1, EPB41, ALKBH7, TAS2R46, TRIM39, USP27X, FDXR, EEFSEC, RANBP3, UNKL,
PAFAH1B3, POLQ, PGM2, SNRNP200, FAM50B, ETV2, TMEM94, TMEM89, FAT2, DDX56, CENPT, PIDD1, CMTM7, ZNF444, H1-10, FAAP20, TNPO3, TMEM216, LOC202181, OR1I1, ABTB1, CDH22, SLC66A1, ADPRS, ISG20L2,
MAU2, PGC, PC, NR1D1, CDHR3, POU2F2, C2orf15, FANCC, CDH18, PGS1, PGBD3, COX19, NRXN2, CADM3, GOLGA2P5, HAUS8, FHIP1B, RPS4Y1, PROCA1, KHNYN, ARHGEF19, ZNF318, ATXN2L, COLEC11, MRPS2,
TSPAN4, LOC440311, LHX1, TRMT2A, CHD4, GRM1, SNHG12, GTPBP1, STARD5, ASXL1, DPPA5, CCNB2, FAM131B, FUS, FOXH1, GNA11, ZNF134, GADD45G, ATXN7, FOXO3, RCE1, IQCN, PRR3, ZNF331, TNFRSF4,
ARAF, PIGS, PILRB, CAMK2N2, C1orf74, AXIN1, TMEM198B, VN1R1, RHOD, VN1R2, INPP5E, NPIPA5, ZDHHC18, PAG1, DHX16, MSRA, TCEA2, APBA3, IFRD2, SRSF11, TDRKH, FBXL22, SIRT6, MTMR14, ENTR1,
LCE1F, AARS2, GRB7, YJU2, OR10H1, USP4, FLJ33534, CDK16, KLF13, LOC100129917, MAP3K12, PLA2G15, PDLIM2, DCAF8L1, AVIL, ASTE1, RUSF1, TMCC2, AMT, ARHGEF25, DCAF16, FBXW4, ZSWIM5, TAS2R31, PPM1J,
SLC27A3, C12orf56, ARHGAP5-AS1, PRR14, FGFR1, CD72, C3orf18, TRMT44, ZNF534, WIPI1, SYT12, NRIP2, CYGB, HSF1, ATP13A1, KIR3DL3, CACNA1B, GMEB1, DECR2, RAB37, SNHG29, LDLR, SMARCC2, KANSL2, ANKLE2,
TEX38, TAS2R20, COMMD7, ITPRIPL1, OR7C2, ATN1, MED12, CDC25B, TRIM50, KCTD11, DRAXIN, DYNAP, TEAD4, PVR, NFIC, CTNNBL1, GTF3C5, TNFRSF18, SRRM3, EZH1, PTCH2, PAX6, NKAIN1, GRID2, ARRDC1-AS1,
ANKK1, SORBS3, HECTD4, NAT9, FOXD3, LRRC37A4P, NXT1, CNKSR1, CASTOR3P, ARFRP1, PHB2, MORC2-AS1, CREB3L4, PRPF6, BRD8, WASH3P, ACVR2B, PRSS1, YPEL4, ENTPD6, SQSTM1, COL4A2, CACNG2, DSN1, ZNF506,
SRCAP, TRAPPC9, CYP2R1, ZNF554, MANBA, NUAK2, INTS10, KIF18B, AGAP3, UBXN1, NPIPA3, MAP3K6, ACCS, CLASRP, IGF2BP1, MGARP, GNL3L, TBC1D16, ACY1, ESPN, VSX1, MIS18A, CUTALP, MAML3, SIGLEC7,
DHX8, MEGF11, MATCAP1, VPS4A, LPCAT4, FBXW5, ALOX5, SEC31B, ZNF213, SLC68A1, MAP6D1, RSAD1, C1orf159, NFATC2IP, SRRT, P3H1, LINC02145, ZNF16, CITED2, FLJ45513, USP19, WDR74, PGM1, IBA57, SMYD4,
ZNF395, ACBD6, FAM151A, GUSB, GBF1, MOB2, POLR1H, TMEM25, SLC13A2, PRSS3P2, SLC22A14, MAP4K1, CPNE1, ZNF76, MESP1, PCDHB18P, UNC5B, WFIKKN1, TAS2R13, CCDC107, PTGER1, FAM13A-AS1, SLC25A42, NOXA1, GRIK5,
ZNF324, EXT2, KCNK9, AKAP8L, OSBPL7, PKMYT1, ZDHHC11, DEFB1, NPRL2, PTK2B, TMEM266, ZNF876P, GPR137, KRI1, HCAR2, FAM156A, RPS15, XKR6, WSCD2, ADAMTS5, ARFIP2, RIN1, MUTYH, CCNE1, SFI1,
KCNK12, NALF2, C3orf62, SLC8A2, DHX38, NPIPB15, USPL1, STH, UBTF, MMP23A, OVCA2, RPL10L, CEBPA-DT, XRCC1, MZT2B, SART1, DDX39A, TCOF1, GALNT5, RUNX1T1, CALML6, GFRA4, SPNS2, TNFSF12, MRM3,
LOXL2, LCN8, C8orf58, TAF15, PRPF3, DUBR, ZNF611, PPP6R2, GPR61, PRRC2B, POLR1E, ZNF415, ZNF142, ABCC8, ZNF696, DHRS1, USP42, TLR9, EHMT1, NPRL3, TTTY14, CHMP6, BEGAIN, EPHB1, SETD6,
DAPK3, RTEL1, CSK, GPRIN1, PRAC1, IRF2BP1, ST7L, LOC440434, TTLL13, ZP3, NXPH3, NFKB1, NISCH, NEURL2, PIP5K1P1, DGCR8, KCNC1, LEFTY2, ALKBH3, FBXO27, ZNF702P, DCUN1D3, NDST2, TMEM132E, PGLS,
TP73, NRXN3, ABCA3, FARP2, FUT1, SLC26A1, GCHFR, LOC645937, SREBF2, SP9, FAM90A12, PPP1R16A, RMC1, SEC61A1, ZC3H4, NLRX1, CCDC12, MLXIPL, LOC155060, RPL13P5, ZNF629, UPK3B, TRIM11, POLA2, DNAJC17,
MPG, HSD11B2, DCPS, LOC253842, CHDH, GIGYF1, MRPL10, MLST8, DNASE1L3, CEP250, IRF1, OR5A2, DPF3, MTBP, CSKMT, ADAM11, MIB2, ZNF557, SNAI3, RNF123, WDSUB1, HMCN2, OR13J1, COL7A1, CYP1A2,
ATXN7L1, IRF3, NR1H2, CLN6, DNAH10, DHRS13, SLC5A5, PCSK9, KDM8, KDM5D, CCDC183, GALNS, FLCN, LONP1, SMPD2, RPL29, MST1, CDH24, GABRD, TMEM61, FCRL2, CYB5A, KDM5C, FRMD8, CLEC11A,
TRPV1, FBF1, SLC41A3, FKBPL, LOC100133131, ZNF536, NRM, CTBP2P5, SF3A2, PPFIA3, EHD1, BRPF1, STK38, ANKZF1, AFAP1L2, CDKN2A, NUP188, PLD5, VPS52, CIAO2B, MDC1, ZNF263, ITIH4, BAHD1, ERICH1,
PLXNB2, IGDCC3, PLVAP, MIDEAS, FAM76B, HES7, LINC00260, ALDH16A1, FRY, WNT3A, SH2D6, FADS6, CACNA1G, LCE2C, DBIL5P, MTCL2, POLE, SOX12, SLC38A7, DNAJB12, HDAC6, DMAP1, SPANXN5, MGA, PRR15L,
GTF2E2, CCM2L, ANKRD18B, C11orf86, ZNF767P, PCDHGC3, PPP1R37, AP1G2, KCNA3, STAG3L2, FXYD2, TTTY15, ZNF692, ZFYVE26, DEFB4A, LINC01341, SPRR3, SUPT5H, PCP2, ZBTB46, ZNF133, TUBA3C, RRM2, MSTO1, BACC1,
RPL10, RPS15A, NFATC3, ZNF668, RPL13A, APRT, AGO2, MEX3C, TOP2B, FAM50A, LGALSL, ARID3C, NPPC, COL19A1, SULT1A3, PLEKHG6, SEPTIN9, ST7-AS1, KYAT1, SLC39A13, SNHG7, GPS2, TSR3, MICAL3, TBC1D22B,
CSNK2A3, MIIP, AGFG2, EMSY, CARD19, LGR6, LOC729458, MAP2K3, CTRC, RIC8A, SFXN2, TRIM62, FER1L5, SOCS1, RBP5, MYT1, AP1B1, ZSCAN25, MROH8, CELF4, LOC392145, POMGNT2, CYAT1, CSAD, ZSCAN21,
NEU1, MLLT6, SUPT20HL1, GLE1, IQCC, MRPL45, ZNF385D, TBC1D17, ILF2, SLC36A1, UPF1, PIP5K1C, FURIN, CD14, LOC100134173, NSFP1, ABCC11, LINGO4, SLC15A4, LOC728100, MYO18A, GPAA1, ZMAT5, CCT7, RRN3P1,
MRM2, MSGN1, NEURL3, PLEKHM1, DENND4C, ZIC4, ZNF827, SH3BP5, KRT39, KIAA0319L, C16orf90, CDIPT, KRTCAP3, LINC02908, ZNF814, H1-3, THPO, RALY, PLXNA2, ABHD14A, HNRNPU, PPIP5K1, TEFM, MBTPS1, PTF1A,
NAE1, TMEM198, MED24, ANK1, COG7, PARD6B, AKR7A2P1, GRK4, LOC100287825, CATSPER2P1, C20orf203, DCP1A, TFB2M, RMDN3, MBTPS2, GFOD2, CRYGS, SAT2, RTL5, POLG, GPR173, GMPPA, GLI1, LINC01556, HELLS,
LOC730153, TMEM253, HSD17B1, CXCR2P1, MFSD2B, LOC199882, TOPORS, TREX2, NR2E3, ZBTB7A, UBTD1, FHOD1, ZNF296, IVD, SFT2D3, TPT1-AS1, ATP6V0A2, RAB24, PXN, SETD1B, LOC100128361, LOC100288570, CTSF, C4BPB, GTPBP6,
SPATA6L, RGN, LOC100133091, NANOGP1, CDK11A, BRSK2, GTF2F1, ZNF841, SAMD10, SEBOX, CDC7, FASTKD4, FUT4, ZNF266, LRFN3, INPP5J, ELOB, LRRC37A3, BTBD2, ZNF879, YAE1, MIOS, CA8, VPS72, TRIB3,
DNPEP, FNDC5, ADAMTS13, NFKBIE, ARSG, NEIL1, NTN5, CTNNBIP1, SYCP3, KRT33B, PPM1D, ZNF48, SNHG11, INHA, MOSMO, VPS35L, AP2A1, NCLN, NTHL1, LOC729915, FAM222A-AS1, FBXL8, GRWD1, CIDEB, DUSP26,
ILF3, PIGG, NHERF1, TMEM115, EMC3-AS1, C2CD4D, C8G, ZNF426, ZNF433, EZHIP, TAS2R30, GRINA, FIGNL2, PRSS3
